# TG(16:0/14:0/18:2(9Z,12Z))[iso6]

Organism: Homo sapiens
Source: Harmonizome dataset HMDB Metabolites of Enzymes
Set type: metabolite
Association: protein-metabolite associations by manual literature curation
Measurement: association by literature curation

Genes (26):
- APOC2 (apolipoprotein C2)
- CEL (carboxyl ester lipase)
- CES1 (carboxylesterase 1)
- DGAT1 (diacylglycerol O-acyltransferase 1)
- DGAT2 (diacylglycerol O-acyltransferase 2)
- GPAT3 (glycerol-3-phosphate acyltransferase 3)
- LIPC (lipase C, hepatic type)
- LIPE (lipase E, hormone sensitive type)
- LIPF (lipase F, gastric type)
- LIPG (lipase G, endothelial type)
- LPL (lipoprotein lipase)
- MGLL (monoglyceride lipase)
- MOGAT1 (monoacylglycerol O-acyltransferase 1)
- MOGAT2 (monoacylglycerol O-acyltransferase 2)
- MOGAT3 (monoacylglycerol O-acyltransferase 3)
- MTTP (microsomal triglyceride transfer protein)
- P4HB (prolyl 4-hydroxylase subunit beta)
- PLB1 (phospholipase B1)
- PLIN4 (perilipin 4)
- PNLIP (pancreatic lipase)
- PNLIPRP1 (pancreatic lipase related protein 1)
- PNLIPRP2 (pancreatic lipase related protein 2 (gene/pseudogene))
- PNLIPRP3 (pancreatic lipase related protein 3)
- PNPLA2 (patatin like domain 2, triacylglycerol lipase)
- PNPLA3 (patatin like domain 3, 1-acylglycerol-3-phosphate O-acyltransferase)
- PNPLA4 (patatin like domain 4, phospholipase and triacylglycerol lipase)

Link: http://www.hmdb.ca/metabolites/HMDB10415
